GO term: hormone secretion
Species: Macaca mulatta
Database: Gene Ontology annotations
Description: The regulated release of hormones, substances with a specific regulatory effect on a particular organ or group of cells.
Identifier: GO:0046879
Parent terms: is a hormone transport; is a signal release
Child terms with annotated genes: histamine secretion involved in inflammatory response (2); peptide hormone secretion (26); gonadotropin secretion (3); steroid hormone secretion (3)
Aspect: biological process
Evidence codes: IBA biological aspect of ancestor; IEA electronic annotation

Genes annotated directly (2):
- FFAR4 (free fatty acid receptor 4): involved in, IBA
- STX1A (syntaxin 1A): involved in, IEA

Further genes annotated to more specific terms (32):
- CDK16 (cyclin dependent kinase 16)
- CPLX1 (complexin 1)
- CPLX3 (complexin 3)
- EDN1 (endothelin 1)
- EDN3 (endothelin 3)
- EXOC3L1 (exocyst complex component 3 like 1)
- FOXD1 (forkhead box D1)
- FSHB (follicle stimulating hormone subunit beta)
- FSHR (follicle stimulating hormone receptor)
- GHRH (growth hormone releasing hormone)
- HNF1A (HNF1 homeobox A)
- HNF1B (HNF1 homeobox B)
- INHBA (inhibin subunit beta A)
- KCNQ1 (potassium voltage-gated channel subfamily Q member 1)
- MAFA (MAF bZIP transcription factor A)
- NIBAN2 (niban apoptosis regulator 2)
- PARK7 (Parkinsonism associated deglycase)
- PRKACA (protein kinase cAMP-activated catalytic subunit alpha)
- PTPRN (protein tyrosine phosphatase receptor type N)
- PTPRN2 (protein tyrosine phosphatase receptor type N2)
- RAB11B (RAB11B, member RAS oncogene family)
- RAB11FIP2 (RAB11 family interacting protein 2)
- RAB1A (RAB1A, member RAS oncogene family)
- RAB3A (RAB3A, member RAS oncogene family)
- SLC18A2 (solute carrier family 18 member A2)
- SLC30A8 (solute carrier family 30 member 8)
- SNAP23 (synaptosome associated protein 23)
- SNAPIN (SNAP associated protein)
- SNX19 (sorting nexin 19)
- TBX3 (T-box transcription factor 3)
- VIP (vasoactive intestinal peptide)
- WNK4 (WNK lysine deficient protein kinase 4)
